Spinal nucleus of the trigeminal, interpolar part
Mus musculus (genes given as human orthologs), Harmonizome dataset Allen Brain Atlas Adult Mouse Brain Tissue Gene Expression Profiles

Set type: tissue
Association: gene-tissue associations by differential expression of gene across tissues
Measurement: gene expression by in situ hybridization

High expression (651):
ZKSCAN2 MDGA2 MYO1A PAX8 GEN1 CDKN2AIP ZCWPW2 BNIP3 JMJD6 BACC1 TLCD3B ECI2 HIGD1A SPICE1 EVPL DDA1 ANKRD16 TRIM37 CORO6 VARS2 GXYLT1 NR1I3 PTGFR THG1L SYNE4
NAT9 DPP9 UGT2A3 FBXO24 ING5 SART1 TEN1 POLD3 GP2 DUSP28 MRPL37 ANKRD13C NAT10 TCAF2 NEK4 GEMIN7 TIMM17A HMGXB4 PTGER4 TERF2IP DHX38 SMCR8 SHLD2 OTOA ASXL2
NSD1 LYSMD2 KLHL40 TNS4 GIMAP1-GIMAP5 TPMT TGFBRAP1 ASPG UBE4B GSC CTR9 CHRAC1 ZNF646 AMOTL2 HBP1 MISP RAB38 POLM SCFD2 GPAA1 CENPL MICU3 SPIRE2 RNF208 TSEN2
INTS2 CST9L CHRNG LOC100652824 CDH7 SKP1 SLC60A2 TAS1R3 ULK1 TDP2 STPG3 PROX2 PPP2R5E FAF1 TBCB RILP INTS6L LRP12 ELAC2 EAF1 ATP9A ABTB1 DCLRE1A SLC45A4 CMC1
TNNI2 EP400 EMILIN1 PLCD4 C1orf216 IMPG2 TAF6L CBX1 AP1M1 EIF1AY PRCP GADD45B MUM1 RRN3 TBP EVI2A RTP1 ZNF585A TEKT5 THEM6 TROAP G6PC2 LOC100129361 SCRT1 PTPN7
ZNF212 WDTC1 ELMOD3 SEMA5B GBF1 TLR7 ZSWIM8 NUP54 TRAF3IP3 ZC3H12C PCDHB2 PLA2G12A MED20 POM121L2 GPCPD1 NARS1 MRPL45 FBLN7 RNF157 TTC33 CREB3L1 TRAPPC3 SNRPD1 OSGEPL1 ARSI
KBTBD11 TMEM160 NAP1L2 KARS1 NDUFA12 FYTTD1 MBD1 GLUD1 NR1H2 E2F4 FUT7 RALGPS1 EIF1AD ADAMTS5 ZNF438 LGMN MAPK6 KRT5 CAMKMT AMPH IQCF5 H2AZ1 DLX3 SPATC1L SNPH
POLR1E MEDAG RBKS TBC1D12 FAM171A2 TFAP2A ADAMTS20 CBX3 LGI2 PHOSPHO1 GARS1 ANKRD9 GHITM TRMT2B ALKBH6 PAQR9 MPC1 ZUP1 KRT222 GLRX THNSL1 SFMBT2 BARX1 H2BC18 KCNJ13
ITGB1BP2 CARD19 SIGLEC1 RNASE6 PLPP4 ZZZ3 REEP4 HOXB5 IDO1 LRIG2 AFF3 PI4K2A ELOA H2AJ HAPLN4 LITAF NIPAL1 C5orf47 PNKD PRELID3A PDE1C NACC2 TRPM2 FLYWCH1 VIPAS39
CACNA2D4 NDUFB3 CEP290 RNASE11 PTHLH GAS2 CITED1 LAMTOR4 UBQLN1 PSMD6 CAMK2G EIF4G3 BEST2 SH2D4A PRPF6 CPVL TENT4B KCNAB3 ZNF354C S100A3 IL17D KHDC4 C14orf93 GUCA2A GPANK1
REN RARRES1 SLC22A8 EMID1 GNPDA1 TMEM25 TBX20 STK4 MAT1A NDUFS6 CCR7 CHD6 ARHGEF6 POC5 TMEM65 SKA2 ERMARD PC HSD17B7 LSG1 XPO4 RHPN2 FUNDC1 CFAP263 SUN5
BRICD5 ZNF597 TSHZ1 SMIM19 ECSCR TMEM242 ASPNAT NUPR2 CCDC120 ACBD6 AASS ARPC5L TRIM2 IKZF4 GJA8 MORC4 ERCC4 BCL7B POLG2 FCAMR GATA3 ADCY4 CETN2 HAPLN1 PCDHB11
SEPTIN10 ZKSCAN1 CCDC59 PTCD3 CHP2 NOG B3GALT5 LOC101928761 ACTR10 FNDC7 OTUD4 CLGN GALR3 FCHSD2 TERB2 CAMTA1 SLC25A33 CDCA5 RNF126 CD274 FERMT3 RINT1 CPM ATP6V1G1 RABEPK
ZFP62 PHOX2B TERF1 TCAP CRACR2B KIF3B CNTNAP1 CBLIF IFT172 SSTR5 PDS5B DDIT4 ACSL6 GPR21 IL12RB2 PKLR SLC9A1 PTRH1 C6orf47 MGAT3 RNF146 BABAM1 NKIRAS2 UFM1 MECR
PTTG1 HTR2B FAM111A ZNF764 VWA5B2 ZMYM1 EML4 ZNF511 KLF8 SSC4D TRNAU1AP SCN4A ABCC10 FNBP4 URGCP MCF2 TTI2 TBC1D10B NCBP1 C6orf141 ASAH2 SPTA1 ZCCHC7 NIT1 IFT88
SNORC SERPINB1 RAPGEF1 RABGEF1 KLC2 SLC13A2 EPS8L1 MYDGF HOXA2 UPP1 SF3B4 USP51 HOXC4 CLDN17 FLVCR2 TSPYL4 BCL2L15 COL4A6 MRTO4 MRM1 JMY RBM12 RANBP17 SPAG9 DNMBP
PSTK C2CD3 SYNCRIP VSNL1 CTSB ERBB3 ARHGAP17 STAR HSPB2 ATG16L2 ZBTB37 CYP2R1 TAF1B ADGRE5 MAP7D2 CENPU FBXL17 SERTAD3 SUGT1 MYH4 IGFBP7 ST8SIA1 M6PR IVD SURF1
SERPINB12 FBXO31 MIDEAS ERBB2 KCNQ1 LRRIQ3 BPIFC DNAJA1 GARIN2 ADAM32 APEX1 STAC2 STIP1 TNFRSF1A HSPB7 TKTL1 PPHLN1 ZNF280C F2RL2 KANK4 NCS1 CEP43 SAMD4A RPL7A ABCA5
PRKCQ IWS1 TANGO2 PLIN4 TSC22D3 GP6 MRPS12 TMED5 UEVLD LRRC49 RHOT1 EZH2 NSMCE2 C9orf50 LYG1 CADPS TNFSF13B ADTRP DPYS SLC38A9 ADAM7 HCFC1R1 OR2T8 SLC40A1 FGF12
RPP14 RHBDD3 DELE1 NUBP1 USP25 MTUS2 ZNF383 HOXA5 LRP3 NPPC MTRES1 AOC2 YTHDF1 VEGFA UBTD1 ENTPD7 HSPA4L GABPB1 MAPK13 ADGRG3 STK35 PCDHB15 FASTKD1 UBAP1 FOXI2
IKZF1 GPR18 TSPYL5 GP1BA MLXIP GDI2 ABCF2 KGD4 RGCC CFAP96 PATE2 CDC42BPG LDLRAP1 CTIF GNAZ HEPH FTSJ1 AOAH KMT2B DCAF10 KAZALD1 SEC14L4 CBLC AP5Z1 SZRD1
EPHA10 ACO2 ZMAT1 HABP4 RBM19 UTP6 UCK2 NR2C2AP TIMM21 FBN2 SCN4B HIKESHI IFFO1 FARSA CA13 COX5A TRAPPC2L ESRP2 DNLZ CCDC87 DRAM2 TPRA1 SOCS4 RYR1 NUAK1
ITPKC KCNQ4 STAT5A SLC12A9 TEKTL1 AK8 ENDOV WDR41 CPEB3 PANX2 NFS1 RSPO4 SMARCA2 SPATA22 MAPKAPK5 PAPOLA BCKDHB COQ10A GUSB ADRM1 RUVBL1 NDUFV1 CDHR3 CC2D1B ZFYVE9
RANBP10 COX11 NFAT5 TTLL1 HSCB DIS3 SCUBE3 FBXO40 FOXR2 SNURF PCDHB5 ASB6 PHF21A CACNG7 TNMD PODN MAB21L2 ARMC6 STARD13 ENGASE SAXO6 TRIM29 ZNF24 TKFC CFAP77
RBCK1 ZFAND1 CNTD1 TBATA ABCG1 IRF9 ITK R3HDML VTA1 MTPAP CHCT1 CITED2 EYA4 MED4 HSD17B1 CCDC85B CFAP300 HORMAD2 TBC1D2 OSBPL7 NOL8 LMNTD2 SEPTIN14 FBXW2 LAPTM5
APOA4 SDR9C7 SSTR3 OGFOD2 FSCN2 FBXO16 DMAP1 PARVA CDX2 FBXO28 ANGPT1 CYP4F8 SVIP RYR2 HECTD1 NDUFA10 CNNM3 GPR65 PFN2 F10 EIF5A2 SART3 OTOP2 NDUFB6 SPZ1
COIL

Low expression (472):
ADAMTS15, AGR3, CGREF1, SIL1, P4HA1, RNASE2, LRRC8D, CYP17A1, PIK3C2G, POPDC1, TNFSF15, MN1, IHO1, TNFSF4, TMEM119, COL6A2, TOE1, POLL, TRPM6, ZWINT, ASXL3, TBXT, MTTP, AKT2, TSGA13,
SAYSD1, ARPC3, OR11H6, HEY1, OR10W1, FERRY3, SMC1B, ST6GAL2, RAB11FIP3, APEX2, RRAS, CNTNAP3, CPA3, EHHADH, TSPAN31, DSG4, EEF1B2, MZF1, ZNF25, C7, LYRM4, CDC42EP4, GIGYF2, TBC1D32, NRARP,
OPLAH, RHBDL1, DNAL4, ZC2HC1B, LLPH, FAM229B, NUBP2, CAMKK2, MCFD2, TGFB1, SETDB2, VANGL1, TSKU, LYPD8, RAB11FIP4, CCNYL1, CPXM2, SMAD9, ANKS1B, SLCO6A1, GJB4, TNR, CYC1, PHF13, PPRC1,
SLC12A7, HEPHL1, PHETA2, CYB5R4, DDB2, EBPL, RRAS2, ZNF790, KLHDC8B, CCDC17, LDHA, XYLT2, CYP7B1, SYT9, AREL1, THEMIS, CRIM1, BRIP1, VGLL2, BPIFA3, SPCS1, GOT1L1, MFSD11, PCBP4, SLC44A5,
PEA15, RSPH3, LRRD1, PIGY, TMEM38A, BPIFB2, HNF1A, GSTM1, FERMT2, BTBD7, SNAI1, SLC35F4, SAP30BP, PTK2B, DCTN4, RIPK3, PDCD1, ABL2, MARCHF4, SLCO1A2, TMEM74, PHYH, SUCO, KHSRP, RAD51C,
RCOR2, FLRT1, FANCD2OS, RFX2, BORCS5, COPZ2, TNFSF18, SLC24A3, CCDC117, DNAH6, PTPRO, PTGS2, RGL3, CNPY4, LRRC38, CUZD1, CUL4B, ADAMTS18, ZNF667, RAB1A, SERPINB2, TMEFF2, SQLE, TOLLIP, GAMT,
ATXN7L1, OSBP, CDK5RAP3, NBEA, TFCP2L1, NOL4, CYYR1, LARS2, DAB1, PTH, SLC8B1, PIANP, GRIP1, ATP6V1F, TLN1, SMAD2, CBLL1, EGFL7, ADAM10, BRDT, NIN, SLC25A21, NANOG, MBD6, QRICH2,
MPEG1, CRYL1, TRIT1, SLC25A42, CFAP141, ELL3, KEL, RHAG, RBM12B, TRAPPC14, UBE2K, NELL2, MAMDC2, MIS12, MYO1B, CHST10, MFAP3, NEXN, SNAP29, TPD52, IL4, RNF10, PTK2, MATN4, BANF1,
ACER3, WLS, COPZ1, OTOS, ADGRF1, AVL9, PMEPA1, FIBIN, USP4, FHIP2A, STX5, SLC10A6, RPL3L, STAT6, GUCY1B1, WDR26, SOX18, ZFP36, INS, SELENOW, MARCHF10, GLRX2, PROX1, ZFP36L2, PSME3IP1,
TBC1D13, ARL2BP, TMED1, ANKRD52, CLPS, ACKR2, MDM4, CARD6, UCK1, IL1RAPL1, FAM117B, GSTP1, SLC35D1, UBE2A, KCNG3, PPP1R1B, NODAL, UBALD2, AGO1, TMEM201, PRR12, POU5F2, ATG9B, SSR4, ADIPOQ,
ARL6IP5, CRYM, DNAJC4, PRPH2, TMA7, LRTM1, C16orf78, FREM1, LAMP2, CRIP1, FREY1, FXR2, TSPOAP1, SERPINA9, KCTD21, GALNT16, BANF2, TRPS1, FYB2, TMEM138, DAPP1, GPR179, ZFP28, SLC5A8, NEDD8,
CCNK, XTBD1, OLFM4, NEUROG2, SYCE3, LRAT, RTL6, CHMP6, KBTBD7, CFI, DYM, NOL4L, PTPRN2, CORT, OR10Q1, AGO2, PXYLP1, RPS3, WDR27, FEM1B, HSPA12B, FUBP3, ANKS3, NME7, SEMA3C,
CTRC, MBD3, BBS4, ZNHIT2, LSR, VPS26A, HEMGN, KCNA4, RAD54L, MORN1, IFNE, STK38, WDR74, PTP4A3, PPIL6, SYN2, TBC1D10C, CLPX, GPR142, IYD, CCDC175, HPCAL4, SLC25A32, SLC35A1, CNKSR2,
PRR14, CCDC97, USP46, RBPMS2, SREBF2, COL4A1, CCDC180, C14orf119, TMEM176B, SENP2, HSPA2, MORC1, SCML4, PRSS45P, RPS15A, ESYT2, NR2C2, ATG13, FMNL3, MYG1, LIPG, DCAF7, PGRMC2, TPGS2, VPS33A,
LYG2, CNOT6L, FGA, TAPBPL, MTA1, PPP1CA, UPF3B, MRPL50, ARPC2, SAMD12, NEURL1B, NDEL1, DPY19L2, SPCS2, CCNL1, AMT, VPS54, TRUB1, EXTL1, SDK2, SMPDL3A, MAST3, LTK, RTN1, FANCL,
EFCAB11, DLGAP5, KIF23, ZFP92, CHD3, LRRC10, TMED10, RAPGEF6, DYNLRB2, KCNMB4, MAPK7, XRCC4, ADAM17, CCDC178, TMEM54, RPTN, CDH11, SLC7A11, ANKRD44, TLCD2, GOLM2, SUN1, SLC26A2, CASP7, SNX6,
TSPAN11, FMO1, YBX1, LIN37, GTF3A, SEMA6C, CDC42EP2, SIN3A, CABP5, ENO4, SCN3B, MICU2, LRRC41, ARFGAP2, SLC39A2, LMTK3, TRAFD1, TRIM39, CDK20, ADAMTS9, PIERCE2, DPY30, SRSF9, MEA1, CCND1,
NCOA3, FBXW4, ARID3B, FBXL16, RPP25, RCHY1, ADAMTS12, ARMCX2, RAD9B, CHD5, OR10P1, BAIAP2, KRTAP15-1, E2F7, SYNPO, FXR1, POU2AF1, SAMD11, C1QTNF2, CBY1, MCRIP1, DEPDC7, VMAC, WNT6, MERTK,
TPM3, SMCO1, SLC25A19, FRY, CFAP95, ERCC6L, INSC, ETFDH, STK32B, MYOCD, UBE2T, BEX1, GLT6D1, EME1, TMEM204, CSNK1E, LRRC69, MRPL35, LY6G6C, TLR2, EXOC7, SAG
